Organism: Xenopus tropicalis
Source: Gene Ontology annotations
Aspect: cellular component
Evidence codes: IBA biological aspect of ancestor; IEA electronic annotation

Genes annotated directly (3):
- grid1 (glutamate receptor, ionotropic, delta 1): located in, IEA | is active in, IBA
- grid2 (glutamate receptor, ionotropic, delta 2): located in, IEA | is active in, IBA
- syndig1 (synapse differentiation inducing 1): located in, IEA | is active in, IBA

Genes annotated directly: located in, IEA (11):
- elfn2 (extracellular leucine-rich repeat and fibronectin type III domain containing 2)
- abhd17b (abhydrolase domain containing 17B)
- abhd17a (abhydrolase domain containing 17A)
- sorcs2 (sortilin-related VPS10 domain containing receptor 2)
- cacna1c (calcium channel, voltage-dependent, L type, alpha 1C subunit)
- abhd17c (abhydrolase domain containing 17C)
- elfn1 (extracellular leucine-rich repeat and fibronectin type III domain containing 1)
- plppr4 (phospholipid phosphatase related 4)
- lin7c (lin-7 homolog C)
- grin1 (glutamate ionotropic receptor NMDA type subunit 1)
- dagla (diacylglycerol lipase, alpha)

Genes annotated directly: is active in, IBA (48):
- adam22 (ADAM metallopeptidase domain 22)
- atp2b2 (ATPase plasma membrane Ca2+ transporting 2)
- cacng2 (calcium channel, voltage-dependent, gamma subunit 2)
- cacng3 (calcium channel, voltage-dependent, gamma subunit 3)
- cacng4 (calcium channel, voltage-dependent, gamma subunit 4)
- cacng5 (calcium channel, voltage-dependent, gamma subunit 5)
- cacng7 (calcium channel, voltage-dependent, gamma subunit 7)
- cacng8 (calcium channel, voltage-dependent, gamma subunit 8)
- clstn1 (calsyntenin 1)
- clstn2 (calsyntenin 2)
- clstn3 (calsyntenin 3)
- dedd2 (death effector domain containing 2)
- dlg1 (discs, large homolog 1)
- dlg2 (discs large homolog 2)
- dlg4 (discs, large homolog 4)
- gria1 (glutamate receptor, ionotropic, AMPA 1)
- gria2 (glutamate receptor, ionotropic, AMPA 2)
- gria3 (glutamate receptor, ionotropic, AMPA 3)
- gria4 (glutamate receptor, ionotropic, AMPA 4)
- grik1 (glutamate receptor, ionotropic, kainate 1)
- grik2 (glutamate receptor, ionotropic, kainate 2)
- grik3 (glutamate receptor, ionotropic, kainate 3)
- grik4 (glutamate receptor, ionotropic, kainate 4)
- grik5 (glutamate receptor, ionotropic, kainate 5)
- grik5l (glutamate ionotropic receptor kainate type subunit 5 like)
- grin2a (glutamate receptor, ionotropic, N-methyl D-aspartate 2A)
- grin2b (glutamate receptor, ionotropic, N-methyl D-aspartate 2B)
- grin2c (glutamate receptor, ionotropic, N-methyl D-aspartate 2C)
- grin2d (glutamate receptor, ionotropic, N-methyl D-aspartate 2D)
- grin3b (glutamate receptor, ionotropic, N-methyl-D-aspartate 3B)
- grm1 (glutamate receptor, metabotropic 1)
- grm5 (glutamate receptor, metabotropic 5)
- gsg1l (GSG1 like)
- igsf21 (immunoglobin superfamily member 21)
- iqsec1 (IQ motif and Sec7 domain 1)
- iqsec2 (IQ motif and Sec7 domain 2)
- iqsec3 (IQ motif and Sec7 domain 3)
- lingo1 (leucine rich repeat and Ig domain containing 1)
- lrfn2 (leucine rich repeat and fibronectin type III domain containing 2)
- lrrc4 (leucine rich repeat containing 4)
- lrrc4b (leucine rich repeat containing 4B)
- lrrc4c (leucine rich repeat containing 4C)
- neto1 (neuropilin and tolloid like 1)
- neto2 (neuropilin and tolloid like 2)
- nhsl1 (NHS like 1)
- ntm (neurotrimin)
- slitrk1 (SLIT and NTRK like family member 1)
- slitrk3 (SLIT and NTRK like family member 3)

GO term: postsynaptic density membrane
The membrane component of the postsynaptic density. This is the region of the postsynaptic membrane in which the population of neurotransmitter receptors involved in synaptic transmission are concentrated.
Identifier: GO:0098839
Parent terms: is a postsynaptic specialization membrane; part of postsynaptic density
